L-ascorbic acid metabolic process
Homo sapiens, miEAA, miRPathDB GO Biological process mature

microRNAs (3):
- hsa-miR-1179
- hsa-miR-203a-3p
- hsa-miR-562
